# 6-bromo-N-(3-chlorophenyl)quinazolin-4-amine

Organism: Homo sapiens
Source: DSigDB
Evidence: PubChem bioassay activity

Targets (15):
- CYP1A2 (cytochrome P450 family 1 subfamily A member 2)
- CYP2C19 (cytochrome P450 family 2 subfamily C member 19)
- GSK3A (glycogen synthase kinase 3 alpha): AC50_uM 51.91 uM
- TDP1 (tyrosyl-DNA phosphodiesterase 1): Potency 25.929 uM
- HTT (huntingtin): Potency 11.2202 uM
- CYP3A4 (cytochrome P450 family 3 subfamily A member 4)
- CFTR (CF transmembrane conductance regulator)
- POLI (DNA polymerase iota): Potency 100.0 uM
- MDM2 (MDM2 proto-oncogene)
- IL1B (interleukin 1 beta)
- IDH1 (isocitrate dehydrogenase (NADP(+)) 1): Potency 7.9433 uM
- PHOSPHO1 (phosphoethanolamine/phosphocholine phosphatase 1)
- CYP2C9 (cytochrome P450 family 2 subfamily C member 9)
- PRNP (prion protein (Kanno blood group)): IC50 6.275 uM
- MDM4 (MDM4 regulator of p53)
